Organism: Schizosaccharomyces pombe
Source: Gene Ontology annotations
Aspect: molecular function
Evidence codes: IEA electronic annotation; ISO sequence orthology

Genes annotated directly (1):
- gal10: enables, IEA; ISO

GO term: aldose 1-epimerase activity
Catalysis of the reaction: alpha-D-glucose = beta-D-glucose. Also acts on L-arabinose, D-xylose, D-galactose, maltose and lactose.
Identifier: GO:0004034
Parent terms: is a racemase and epimerase activity, acting on carbohydrates and derivatives
